negative regulation of endoplasmic reticulum unfolded protein response
Drosophila melanogaster, Gene Ontology annotations

Any process that stops, prevents or reduces the frequency, rate or extent of endoplasmic reticulum unfolded protein response.

Identifier: GO:1900102
Synonyms: down regulation of endoplasmic reticulum unfolded protein response; down regulation of ER unfolded protein response; down regulation of erUPR; down-regulation of endoplasmic reticulum unfolded protein response; down-regulation of ER unfolded protein response; down-regulation of erUPR
Parent terms: is a regulation of endoplasmic reticulum unfolded protein response; is a negative regulation of intracellular signal transduction; is a negative regulation of response to endoplasmic reticulum stress
Regulates: negatively regulates endoplasmic reticulum unfolded protein response
Child terms with annotated genes: negative regulation of IRE1-mediated unfolded protein response (1)
Aspect: biological process
Evidence codes: ISS sequence or structural similarity

Genes annotated directly (1):
- BI-1 (Bax Inhibitor-1): involved in, ISS PMID:19328063

Further genes annotated to more specific terms (1):
Gp93
